# oculopharyngodistal myopathy 4

Organism: Homo sapiens
Source: Alliance of Genome Resources disease annotations
Evidence codes: IAGP association of genotype and phenotype

An oculopharyngodistal myopathy that is characterized by progressive ptosis, ophthalmoparesis, facial and masseter weakness, and muscle weakness of the distal limbs and that has material basis in heterozygous trinucleotide repeat expansion (CGG) in the 5-prime untranslated region (UTR) of the RILPL1 gene on chromosome 12q24.

Associated genes (1):
- RILPL1 (Rab interacting lysosomal protein like 1): implicated, IAGP

Identifier: DOID:0081300
Synonyms: OPDM4
Parent terms: is a autosomal dominant disease; is a oculopharyngodistal myopathy
